Organism: Homo sapiens
Source: Harmonizome dataset Pathway Commons Protein-Protein Interactions
Set type: interacting protein
Association: protein-protein associations from low-throughput or high-throughput protein-protein interaction data
Measurement: association by data aggregation

Genes (7):
- DHX29 (DExH-box helicase 29)
- DHX40 (DEAH-box helicase 40)
- FBXO6 (F-box protein 6)
- NOTCH1 (notch receptor 1)
- NOTCH2 (notch receptor 2)
- NOTCH3 (notch receptor 3)
- NOTCH4 (notch receptor 4)

Gene set: POGLUT1
protein O-glucosyltransferase 1. This gene encodes a protein with both O-glucosyltransferase and O-xylosyltransferase activity which localizes to the lumen of the endoplasmic reticulum. This protein has a carboxy-terminal KTEL motif which is predicted to function as an endoplasmic reticulum retention signal. This gene is an essential regulator of Notch signalling and likely plays a role in cell fate and tissue formation during development. It may also play a role in the pathogenesis of leukemia. Mutations in this gene have been associated with the autosomal dominant genodermatosis Dowling-Degos disease 4. Alternative splicing results in multiple transcript variants. [provided by RefSeq, Apr 2014] (NCBI Entrez Gene Database, 56983)
Link: http://www.ncbi.nlm.nih.gov/gene/56983
